Organism: Arabidopsis thaliana
Source: Gene Ontology annotations
Aspect: molecular function
Evidence codes: HDA high-throughput direct assay; IDA direct assay; IEA electronic annotation

Genes annotated directly (49):
- ALDH12A1 (aldehyde dehydrogenase 12A1): enables, HDA PMID:20018591
- ALN (allantoinase): enables, IEA
- ARGAH1 (arginase): enables, HDA PMID:20018591
- ARGAH2 (Arginase/deacetylase superfamily protein): enables, HDA PMID:20018591
- AT1G54410 (dehydrin family protein): enables, IDA
- AT2G07707 (Plant mitochondrial ATPase, F0 complex, subunit 8 protein): enables, HDA PMID:20018591
- AT3G03100 (NADH:ubiquinone oxidoreductase, 17.2kDa subunit): enables, HDA PMID:20018591
- AT3G15640 (Rubredoxin-like superfamily protein): enables, HDA PMID:20018591
- AT3G55410 (2-oxoglutarate dehydrogenase, E1 component): enables, HDA PMID:20018591
- AT4G02930 (GTP binding Elongation factor Tu family protein): enables, HDA PMID:20018591
- AT4G23620 (Ribosomal protein L25/Gln-tRNA synthetase, anti-codon-binding domain-containing protein): enables, HDA PMID:20018591
- AT5G08670 (ATP synthase alpha/beta family protein): enables, HDA PMID:20018591
- AT5G63620 (GroES-like zinc-binding alcohol dehydrogenase family protein): enables, HDA PMID:20018591
- AT5G65750 (2-oxoglutarate dehydrogenase, E1 component): enables, HDA PMID:20018591
- atp1 (ATPase subunit 1): enables, HDA PMID:20018591
- ATP5 (delta subunit of Mt ATP synthase): enables, HDA PMID:20018591
- atp8 (ATPase subunit 8): enables, HDA PMID:20018591
- CAT1 (catalase 1): enables, HDA PMID:20018591
- CAT2: enables, HDA PMID:20018591
- CAT3: enables, HDA PMID:20018591
- CBSX3 (Cystathionine beta-synthase (CBS) family protein): enables, HDA PMID:20018591
- CYSB (cystatin B): enables, HDA PMID:20018591
- D-CDES (D-cysteine desulfhydrase): enables, HDA PMID:20018591
- FRO1: enables, HDA PMID:20018591
- GDH1 (glutamate dehydrogenase 1): enables, HDA PMID:20018591
- GDH2 (glutamate dehydrogenase 2): enables, HDA PMID:20018591
- GSTF6 (glutathione S-transferase 6): enables, HDA PMID:20018591
- GSTF7 (glutathione S-transferase 7): enables, HDA PMID:20018591
- IAR4 (thiamine diphosphate-binding fold (THDP-binding) superfamily protein): enables, HDA PMID:20018591
- LTI30 (dehydrin family protein): enables, IDA PMID:11049741
- MCCA (methylcrotonyl-CoA carboxylase alpha chain): enables, HDA PMID:20018591
- MCCB (3-methylcrotonyl-CoA carboxylase): enables, HDA PMID:20018591
- MGP1 (MALE GAMETOPHYTE DEFECTIVE 1): enables, HDA PMID:20018591
- MORF3 (plastid developmental protein DAG): enables, HDA PMID:20018591
- mtACP2 (mitochondrial acyl carrier protein 2): enables, HDA PMID:20018591
- mtLPD1 (mitochondrial lipoamide dehydrogenase 1): enables, HDA PMID:20018591
- mtLPD2 (lipoamide dehydrogenase 2): enables, HDA PMID:20018591
- NAD-ME1 (NAD-dependent malic enzyme 1): enables, HDA PMID:20018591
- NAD-ME2 (NAD-dependent malic enzyme 2): enables, HDA PMID:20018591
- NAD9: enables, HDA PMID:20018591
- NADP-ME4 (NADP-malic enzyme 4): enables, HDA PMID:20018591
- NCLPP7 (nuclear-encoded CLP protease P7): enables, HDA PMID:20018591
- NDPK3 (nucleoside diphosphate kinase 3): enables, HDA PMID:20018591
- PANB2 (Phosphoenolpyruvate carboxylase family protein): enables, HDA PMID:20018591
- POP2 (Pyridoxal phosphate (PLP)-dependent transferases superfamily protein): enables, HDA PMID:20018591
- RAD52-1: enables, HDA PMID:20018591
- RIP1: enables, HDA PMID:20018591
- SDH1-1 (succinate dehydrogenase 1-1): enables, HDA PMID:20018591
- SHM2 (serine hydroxymethyltransferase 2): enables, HDA PMID:20018591

GO term: cobalt ion binding
Binding to a cobalt ion (Co2+).
Identifier: GO:0050897
Synonyms: Co ion binding; cobalt binding
Parent terms: is a transition metal ion binding
